Organism: Mus musculus
Source: Mouse Genome Informatics, Mammalian Phenotype annotations of single-gene genotypes

Genes whose perturbation gives this phenotype (321):
- Samd4: Samd4<m1Btlr>/Samd4<m1Btlr> PMID:24799716
- Phyh: Phyh<tm1Safe>/Phyh<tm1Safe> PMID:19004801
- Mark4: Mark4<Gt(XG191)Byg>/Mark4<Gt(XG191)Byg> PMID:22992738
- Sar1b: Sar1b<tm1a(EUCOMM)Wtsi>/Sar1b<+>; Sar1b<em1Emle>/Sar1b<+> PMID:33964306; Sar1b<em2Emle>/Sar1b<+> PMID:33964306
- Rgsc528: Rgsc528/Rgsc528<+>
- Hlb237: Hlb237/?
- Abca7 (ATP-binding cassette, sub-family A member 7): Abca7<tm1Frm>/Abca7<tm1Frm> PMID:15550377
- Mta3: Mta3<tm3a(KOMP)Wtsi>/Mta3<tm3a(KOMP)Wtsi>
- Pitx3: Pitx3<eyl>/Pitx3<eyl> PMID:20033184
- Pcdhb13: Pcdhb13<em1(IMPC)Tcp>/Pcdhb13<em1(IMPC)Tcp>
- Rora: Rora<sg>/Rora<sg> PMID:9851961
- Nes: Nes<tm1b(KOMP)Wtsi>/Nes<tm1b(KOMP)Wtsi>
- Slc29a3: Slc29a3<em1(IMPC)Wtsi>/Slc29a3<em1(IMPC)Wtsi>
- Sec24a: Sec24a<tm1a(KOMP)Wtsi>/Sec24a<tm1a(KOMP)Wtsi>; Sec24a<tm1a(KOMP)Wtsi>/Sec24a<tm1a(KOMP)Wtsi> PMID:24652767
- Ccny: Ccny<tm1.1Smoc>/Ccny<tm1.1Smoc> PMID:26161966
- Slain2 (SLAIN motif family, member 2): Slain2<em1(IMPC)J>/Slain2<+>
- Pex2: Pex2<tm1Plf>/Pex2<tm1Plf> PMID:14673138
- Fbxo41: Fbxo41<tm1.1(KOMP)Vlcg>/Fbxo41<tm1.1(KOMP)Vlcg>
- Stard4: Stard4<tm1.2Bres>/Stard4<tm1.2Bres> PMID:19965609
- Psg20: Psg20<em1(IMPC)Wtsi>/Psg20<em1(IMPC)Wtsi>
- Myh7b (myosin, heavy chain 7B, cardiac muscle, beta): Myh7b<tm1a(KOMP)Wtsi>/Myh7b<tm1a(KOMP)Wtsi>
- Abca8b: Abca8b<tm1a(EUCOMM)Wtsi>/Abca8b<tm1a(EUCOMM)Wtsi> PMID:28882873
- Kit: Kit<Mhdasco5>/Kit<Mhdasco5> PMID:17612398
- Zfp715: Zfp715<tm1a(EUCOMM)Hmgu>/Zfp715<tm1a(EUCOMM)Hmgu>
- Cracdl: Cracdl<tm1b(KOMP)Wtsi>/Cracdl<tm1b(KOMP)Wtsi>
- Apob: Apob<tm3Sgy>/Apob<+> PMID:7878058; Apob<tm1Zc>/Apob<tm1Zc> PMID:11839763; Apob<tm1Zc>/Apob<+> PMID:11839763; 4 more
- Apoa4: Apoa4<tm1Bres>/Apoa4<tm1Bres> PMID:9323588
- Bzw2: Bzw2<tm1b(KOMP)Mbp>/Bzw2<tm1b(KOMP)Mbp>
- Ghr: Ghr<tm1Jjk>/Ghr<tm1Jjk> PMID:16174655
- Tmem248: Tmem248<tm1.1(KOMP)Vlcg>/Tmem248<tm1.1(KOMP)Vlcg>
- Scube3 (signal peptide, CUB domain, EGF-like 3): Scube3<m1Mhda>/Scube3<m1Mhda> PMID:27815347
- Nucks1: Nucks1<tm1b(EUCOMM)Hmgu>/Nucks1<tm1b(EUCOMM)Hmgu>
- Acot11: Acot11<tm1Deco>/Acot11<tm1Deco> PMID:22427358
- Padi4: Padi4<em1(IMPC)Mbp>/Padi4<em1(IMPC)Mbp>
- Slc38a2: Slc38a2<tm1a(KOMP)Wtsi>/Slc38a2<+>
- Eps8l2: Eps8l2<tm1b(EUCOMM)Wtsi>/Eps8l2<tm1b(EUCOMM)Wtsi>
- Baz1b: Baz1b<tm2a(KOMP)Wtsi>/Baz1b<+>
- gro22: gro22/gro22 PMID:12955145
- Enc1 (ectodermal-neural cortex 1): Enc1<tm1a(EUCOMM)Wtsi>/Enc1<tm1a(EUCOMM)Wtsi>
- Trim56: Trim56<tm1a(EUCOMM)Wtsi>/Trim56<tm1a(EUCOMM)Wtsi>
- Pygl: Pygl<tm1a(KOMP)Wtsi>/Pygl<tm1a(KOMP)Wtsi> PMID:31701076
- Angptl3 (angiopoietin-like 3): Angptl3<hypl>/Angptl3<hypl> PMID:11788823; Angptl3<tm1Akos>/Angptl3<tm1Akos> PMID:16081640; Angptl3<tm1Kfuj>/Angptl3<tm1Kfuj> PMID:16508209; 1 more
- Apobec1: Apobec1<tm1Ishi>/Apobec1<tm1Ishi> PMID:9240444
- C1qtnf1: C1qtnf1<em1(IMPC)Mbp>/C1qtnf1<em1(IMPC)Mbp>
- Pparg: Pparg<tm1.1Auw>/Pparg<tm1.1Auw> PMID:19117549
- Dennd5b: Dennd5b<em1(IMPC)Tcp>/Dennd5b<em1(IMPC)Tcp>
- Bhlhe40: Bhlhe40<tm1b(KOMP)Wtsi>/Bhlhe40<tm1b(KOMP)Wtsi>
- Pgam5: Pgam5<tm1b(EUCOMM)Wtsi>/Pgam5<tm1b(EUCOMM)Wtsi>
- Foxo6: Foxo6<tm1(KOMP)Vlcg>/Foxo6<tm1(KOMP)Vlcg> PMID:25944898
- Elovl6: Elovl6<Gt(OST222498)Lex>/Elovl6<Gt(OST222498)Lex>
- Fabp6: Fabp6<tm1Lbal>/Fabp6<tm1Lbal> PMID:23251388
- Apoe: Apoe<tm3(APOE_i3)Sfu>/Apoe<tm3(APOE_i3)Sfu> PMID:12638732; Apoe<tm2(APOE_i2)Sfu>/Apoe<tm2(APOE_i2)Sfu> PMID:12638732
- Ncoa3: Ncoa3<tm1Jxu>/Ncoa3<tm1Jxu> PMID:18957541
- Sec14l2: Sec14l2<tm1Arai>/Sec14l2<tm1Arai> PMID:17077281
- Pabpc4: Pabpc4<tm1a(KOMP)Wtsi>/Pabpc4<tm1a(KOMP)Wtsi>
- Atad2b: Atad2b<tm1b(EUCOMM)Hmgu>/Atad2b<tm1b(EUCOMM)Hmgu>
- Dusp7: Dusp7<tm1(KOMP)Wtsi>/Dusp7<tm1(KOMP)Wtsi>
- Prkd3: Prkd3<tm1b(EUCOMM)Wtsi>/Prkd3<+>
- Dync1i2: Dync1i2<tm1a(EUCOMM)Wtsi>/Dync1i2<+>
- Bag3: Bag3<tm1.1Jhl>/Bag3<tm1.1Jhl> PMID:18840758
- Atad3a: Atad3a<tm1a(KOMP)Wtsi>/Atad3a<+>
- Anp32b (acidic nuclear phosphoprotein 32 family member B): Anp32b<tm1Mak>/Anp32b<tm1Mak> PMID:26558540
- Mirc54: Mirc54<tm1.1Syu>/Mirc54<tm1.1Syu> PMID:34527673
- Usp20: Usp20<em1Cya>/Usp20<em1Cya> PMID:33177714
- Aak1 (AP2 associated kinase 1): Aak1<tm1b(EUCOMM)Hmgu>/Aak1<tm1b(EUCOMM)Hmgu>
- Ttc28: Ttc28<tm1b(EUCOMM)Hmgu>/Ttc28<tm1b(EUCOMM)Hmgu>
- Ube2d1: Ube2d1<tm3e(EUCOMM)Wtsi>/Ube2d1<tm3e(EUCOMM)Wtsi>
- Gpr146: Gpr146<em1(IMPC)H>/Gpr146<em1(IMPC)H>
- Cyp2c29: Cyp2c<tm1104Arte>/Cyp2c<tm1104Arte> PMID:22918969
- Ube3b: Ube3b<Gt(RRJ142)Byg>/Ube3b<Gt(RRJ142)Byg> PMID:23200864
- Sec16b: Sec16b<tm1a(KOMP)Wtsi>/Sec16b<tm1a(KOMP)Wtsi>
- Fhip2b: Fhip2b<em1Wwan>/Fhip2b<em1Wwan> PMID:32289885
- Myzap: Myzap<em1(IMPC)J>/Myzap<em1(IMPC)J>
- Enam: Enam<abte>/Enam<+> PMID:22813216; Enam<Abte2>/Enam<+> PMID:22813216
- Parvb: Parvb<tm1a(EUCOMM)Wtsi>/Parvb<tm1a(EUCOMM)Wtsi>
- Slc16a2: Slc16a2<tm1.1Sref>/Y PMID:16709608; Slc16a2<tm1a(KOMP)Wtsi>/Y; Slc16a2<tm1a(KOMP)Wtsi>/Slc16a2<tm1a(KOMP)Wtsi>
- Snx5: Snx5<tm1a(KOMP)Wtsi>/Snx5<tm1a(KOMP)Wtsi>
- Apoc4: Apoc4<tm1.1(KOMP)Mbp>/Apoc4<tm1.1(KOMP)Mbp>
- Nsun2: Nsun2<tm1a(EUCOMM)Wtsi>/Nsun2<tm1a(EUCOMM)Wtsi> PMID:24652767
- Ppard: Ppard<tm1(PPARD)Bsls>/Ppard<tm1(PPARD)Bsls> PMID:21426320
- Kat2b: Kat2b<em1(IMPC)Wtsi>/Kat2b<em1(IMPC)Wtsi>
- Ywhab: Ywhab<tm1b(EUCOMM)Hmgu>/Ywhab<tm1b(EUCOMM)Hmgu>
- Cyp27a1 (cytochrome P450, family 27, subfamily a, polypeptide 1): Cyp27a1<tm1.1(KOMP)Vlcg>/Cyp27a1<tm1.1(KOMP)Vlcg>
- Hnf4a (hepatic nuclear factor 4, alpha): Hnf4a<tm2.1Mwei>/Hnf4a<tm2.1Mwei> PMID:16498401
- Lch: Lch/Lch<+> PMID:12420138
- Nr5a2: Nr5a2<tm1Bel>/Nr5a2<+> PMID:15014077
- Apom: Apom<tm1Cchr>/Apom<tm1Cchr> PMID:18006500
- Sik1: Sik1<tm1.1(KOMP)Vlcg>/Sik1<tm1.1(KOMP)Vlcg>
- Nemf: Nemf<tm1b(EUCOMM)Hmgu>/Nemf<+>
- Dusp1: Dusp1<tm1Brv>/Dusp1<tm1Brv> PMID:16814733
- Gpam: Gpam<tm1Rcol>/Gpam<tm1Rcol> PMID:12417724; Gpam<tm1.1Dali>/Gpam<tm1.1Dali> PMID:18339309
- Rab33b: Rab33b<em1(IMPC)J>/Rab33b<em1(IMPC)J>
- Bcorl1: Bcorl1<em1(IMPC)Tcp>/Y
- Etv6: Etv6<em1(IMPC)Rbrc>/Etv6<+>
- Pnlip: Pnlip<tm1Dyh>/Pnlip<tm1Dyh> PMID:17604277
- Wwox: Wwox<tm1Ria>/Wwox<tm1Ria> PMID:18487609
- Dbn1: Dbn1<tm1a(KOMP)Wtsi>/Dbn1<tm1a(KOMP)Wtsi>; Dbn1<tm1b(KOMP)Wtsi>/Dbn1<+>
- Adipor2: Adipor2<tm1Dgen>/Adipor2<tm1Dgen> PMID:17327425; Adipor2<tm2Dgen>/Adipor2<tm2Dgen> PMID:17068142
- Aldh2: Aldh2<tm1a(EUCOMM)Wtsi>/Aldh2<tm1a(EUCOMM)Wtsi>
- Dmxl2: Dmxl2<tm1a(EUCOMM)Wtsi>/Dmxl2<+>
- Fbf1: Fbf1<tm1a(EUCOMM)Wtsi>/Fbf1<tm1a(EUCOMM)Wtsi>
- Setd1a: Setd1a<tm1a(EUCOMM)Wtsi>/Setd1a<+>
- Acsl5 (acyl-CoA synthetase long-chain family member 5): Acsl5<tm1.1(KOMP)Vlcg>/Acsl5<tm1.1(KOMP)Vlcg>
- Wdr27: Wdr27<em1(IMPC)Ccpcz>/Wdr27<em1(IMPC)Ccpcz>
- Umod: Umod<urehr4>/Umod<urehr4> PMID:19692485; Umod<urehr4>/Umod<+> PMID:19692485; Umod<Urehd1>/Umod<+> PMID:23748428
- Slc51a (solute carrier family 51, alpha subunit): Slc51a<tm1Pda>/Slc51a<tm1Pda> PMID:18292224
- Bhmt: Bhmt<tm1.2Zei>/Bhmt<tm1.2Zei> PMID:21878621
- Kiss1r (KISS1 receptor): Kiss1r<tm1.1Lex>/Kiss1r<tm1.1Lex> PMID:22067321
- Gnas: Gnas<tm1Lsw>/Gnas<+> PMID:10712433
- Peak1: Peak1<em1(IMPC)J>/Peak1<em1(IMPC)J>
- Apol6: Apol6<em1Hsul>/Apol6<em1Hsul> PMID:38167864
- Rgp1: Rgp1<tm1.1(KOMP)Vlcg>/Rgp1<+>
- Apoc3: Apoc3<tm1Unc>/Apoc3<+> PMID:8089130; Apoc3<tm1Unc>/Apoc3<tm1Unc> PMID:8089130
- Rapgef3: Rapgef3<tm1Skc>/Rapgef3<tm1Skc> PMID:23825225
- Tial1: Tial1<tm1b(EUCOMM)Wtsi>/Tial1<+>
- Sox21 (SRY (sex determining region Y)-box 21): Sox21<em1(IMPC)Mbp>/Sox21<em1(IMPC)Mbp>
- Wrap53: Wrap53<tm1b(EUCOMM)Wtsi>/Wrap53<+>
- Gena360: Gena360/Gena360<+> PMID:12420138
- Rilpl2: Rilpl2<tm1b(KOMP)Wtsi>/Rilpl2<tm1b(KOMP)Wtsi>
- Pkn2: Pkn2<tm1b(KOMP)Wtsi>/Pkn2<+>
- Mlxipl: Mlxipl<tm1Kuy>/Mlxipl<tm1Kuy> PMID:15118080; Mlxipl<tm1Kuy>/Mlxipl<tm1Kuy> PMID:29669261
- Srebf1: Srebf1<tm1Mbr>/Srebf1<tm1Mbr> PMID:11782483; Srebf1<tm1Mbr>/Srebf1<tm1Mbr> PMID:16046411; Srebf1<tm2Jdh>/Srebf1<tm2Jdh> PMID:9329978
- Emcn: Emcn<em1(IMPC)Wtsi>/Emcn<em1(IMPC)Wtsi>
- Gusb: Gusb<mps>/Gusb<mps>
- Cat: Cat<b>/Cat<b> PMID:4713148
- Krtap17-1: Krtap17-1<tm1.1(KOMP)Vlcg>/Krtap17-1<tm1.1(KOMP)Vlcg>
- Gatm: Gatm<tm1.1Isb>/Gatm<tm1.1Isb> PMID:23026748; Gatm<tm1b(KOMP)Wtsi>/Gatm<tm1b(KOMP)Wtsi>
- Dhx40: Dhx40<tm1(NCOM)Cmhd>/Dhx40<tm1(NCOM)Cmhd>
- Dio1: Dio1<tm1Vag>/Dio1<tm1Vag> PMID:16223863
- Optn: Optn<tm1a(EUCOMM)Wtsi>/Optn<tm1a(EUCOMM)Wtsi>
- Rab5c: Rab5c<tm1a(EUCOMM)Wtsi>/Rab5c<+>
- Cbx6: Cbx6<tm1a(EUCOMM)Wtsi>/Cbx6<tm1a(EUCOMM)Wtsi>
- Tmem203: Tmem203<em1(IMPC)H>/Tmem203<em1(IMPC)H>
- Jak1: Jak1<M1Mhda>/Jak1<+> PMID:23791841
- Aldoc: Aldoc<tm1.1(KOMP)Vlcg>/Aldoc<tm1.1(KOMP)Vlcg> PMID:38417553
- Tnik: Tnik<tm1Teya>/Tnik<tm1Teya> PMID:27562646
- Prkar2b: Prkar2b<tm1Gsm>/Prkar2b<tm1Gsm> PMID:11679434; Prkar2b<tm3Gsm>/Prkar2b<tm3Gsm> PMID:23569242
- Mpzl3: Mpzl3<tm1Tacz>/Mpzl3<tm1Tacz> PMID:23715724
- Gpat3: Gpat3<tm1Reg>/Gpat3<tm1Reg> PMID:24714397
- Ces1d: Ces1d<tm1Reli>/Ces1d<tm1Reli> PMID:20197051
- Abcg8: Abcg8<tm1Elk>/Abcg8<tm1Elk> PMID:15040800; Abcg8<tm1Elk>/Abcg8<+> PMID:15040800
- Apoa1: Apoa1<tm2(APOA1)Prli>/Apoa1<tm2(APOA1)Prli> PMID:12471038; Apoa1<tm1(APOA1)Prli>/Apoa1<tm2(APOA1)Prli> PMID:12471038; Apoa1<tm1Unc>/Apoa1<tm1Unc> PMID:9795222; 6 more
- Slurp2: Slurp2<tm1Lex>/Slurp2<tm1Lex> PMID:26967477
- Tex261: Tex261<tm1b(EUCOMM)Wtsi>/Tex261<tm1b(EUCOMM)Wtsi>
- Rab36: Rab36<tm1b(KOMP)Wtsi>/Rab36<tm1b(KOMP)Wtsi>
- Vkorc1l1: Vkorc1l1<em1(IMPC)J>/Vkorc1l1<em1(IMPC)J>
- Htr2c: Htr2c<tm1Knk>/Y PMID:19036977
- Pex3: Pex3<tm1a(EUCOMM)Wtsi>/Pex3<tm1a(EUCOMM)Wtsi>
- Dll1: Dll1<m1Mhda>/Dll1<+> PMID:19562077; Dll1<tm1Gos>/Dll1<+> PMID:19562077
- Nrxn1: Nrxn1<tm1b(KOMP)Wtsi>/Nrxn1<tm1b(KOMP)Wtsi>
- Fgd5: Fgd5<em1(IMPC)Mbp>/Fgd5<+>
- Plekhf2: Plekhf2<em1(IMPC)Wtsi>/Plekhf2<em1(IMPC)Wtsi>
- Ppargc1b: Ppargc1b<tm1.1Avp>/Ppargc1b<tm1.1Avp> PMID:17090215
- Dhcr24: Dhcr24<tm1Lex>/Dhcr24<tm1Lex> PMID:14684813
- Akap9: Akap9<tm1a(KOMP)Wtsi>/Akap9<+>; Akap9<tm1a(KOMP)Wtsi>/Akap9<+> PMID:24652767
- Prkab1: Prkab1<tm1b(KOMP)Wtsi>/Prkab1<tm1b(KOMP)Wtsi>
- Lactb: Lactb<tm1.1(KOMP)Mbp>/Lactb<tm1.1(KOMP)Mbp>
- Gc: Gc<tm1.1(KOMP)Vlcg>/Gc<tm1.1(KOMP)Vlcg>
- Dhtkd1 (dehydrogenase E1 and transketolase domain containing 1): Dhtkd1<tm1Mmgu>/Dhtkd1<tm1Mmgu> PMID:32169121
- Nr2c2: Nr2c2<tm1Amj>/Nr2c2<tm1Amj> PMID:20864514
- Gba1: Gba1<tm1Rlp>/Gba1<tm1Rlp> PMID:11994410
- Atp13a3 (ATPase type 13A3): Atp13a3<em1(IMPC)J>/Atp13a3<em1(IMPC)J>
- Otud7b: Otud7b<tm1(NCOM)Cmhd>/Otud7b<tm1(NCOM)Cmhd>
- Gda: Gda<tm1a(KOMP)Wtsi>/Gda<tm1a(KOMP)Wtsi>
- Foxa3: Foxa3<tm1Khk>/Foxa3<tm1Khk> PMID:25225406
- Il2ra: Il2ra<tm1b(EUCOMM)Wtsi>/Il2ra<tm1b(EUCOMM)Wtsi>
- Serac1: Serac1<em1Bcgen>/Serac1<em1Bcgen> PMID:35235340
- Inppl1: Inppl1<tm1Glas>/Inppl1<tm1Glas> PMID:15654325
- Trmt10a: Trmt10a<tm1a(EUCOMM)Wtsi>/Trmt10a<tm1a(EUCOMM)Wtsi>
- Lch2: Lch2/Lch2<+> PMID:12420138
- Dcun1d3: Dcun1d3<em1(IMPC)Wtsi>/Dcun1d3<em1(IMPC)Wtsi>
- Tchp: Tchp<tm1Inag>/Tchp<tm1Inag> PMID:33691104
- Rnf130: Rnf130<tm1a(EUCOMM)Wtsi>/Rnf130<tm1a(EUCOMM)Wtsi> PMID:36876496
- Ldlr: Ldlr<tm1(LDLR)Mae>/Ldlr<+> PMID:11076954
- Tnks (tankyrase, TRF1-interacting ankyrin-related ADP-ribose polymerase): Tnks<em1(IMPC)Hmgu>/Tnks<em1(IMPC)Hmgu>
- Kics2: Kics2<tm1b(KOMP)Wtsi>/Kics2<tm1b(KOMP)Wtsi>
- Hells: Hells<tm1a(EUCOMM)Wtsi>/Hells<tm1a(EUCOMM)Wtsi>
- Rgsc855: Rgsc855/Rgsc855<+>
- Fgl1: Fgl1<tm1Cuko>/Fgl1<tm1Cuko> PMID:23483972
- Serpine1: Serpine1<tm1Mlg>/Serpine1<tm1Mlg> PMID:16735799
- Cenpo: Cenpo<tm1b(KOMP)Mbp>/Cenpo<+>
- Klb: Klb<tm1.1Akha>/Klb<tm1.1Akha> PMID:23209629
- Xbp1: Xbp1<tm1a(EUCOMM)Wtsi>/Xbp1<+>
- Abca1: Abca1<tm1Wpfl>/Abca1<tm1Wpfl> PMID:10980140; Abca1<tm1Wpfl>/Abca1<+> PMID:10980140; Abca1<tm1Jdm>/Abca1<tm1Jdm> PMID:10655069; 6 more
- oed: oed/oed PMID:173621
- Rgsc391: Rgsc391/Rgsc391<+>
- Or4m1: Or4m1<em1Tshu>/Or4m1<em1Tshu> PMID:31230984
- Ngdn: Ngdn<tm1b(EUCOMM)Wtsi>/Ngdn<+>
- Pitpnm1: Pitpnm1<tm1a(EUCOMM)Wtsi>/Pitpnm1<tm1a(EUCOMM)Wtsi> PMID:23820044
- Dbnl (drebrin-like): Dbnl<tm1b(KOMP)Wtsi>/Dbnl<tm1b(KOMP)Wtsi>
- Igf2bp2: Igf2bp2<tm1Mini>/Igf2bp2<tm1Mini> PMID:25863250
- Agmo: Agmo<tm2a(EUCOMM)Wtsi>/Agmo<tm2a(EUCOMM)Wtsi> PMID:33726865
- Apoa2: Apoa2<tm1Bres>/Apoa2<tm1Bres> PMID:8962133
- Sorbs2: Sorbs2<tm1.1(KOMP)Mbp>/Sorbs2<tm1.1(KOMP)Mbp>
- Zzef1: Zzef1<tm2.1(KOMP)Vlcg>/Zzef1<tm2.1(KOMP)Vlcg>
- Rgsc197: Rgsc197/Rgsc197<+>
- Il1rn: Il1rn<tm1Dih>/Il1rn<tm1Dih> PMID:11983917
- Pcmt1: Pcmt1<tm1Shs>/Pcmt1<tm1Shs> PMID:9482793
- Rgsc668: Rgsc668/Rgsc668<+>
- Pbx3: Pbx3<tm1a(EUCOMM)Wtsi>/Pbx3<tm1a(EUCOMM)Wtsi>
- C1qtnf2: C1qtnf2<tm1Lex>/C1qtnf2<tm1Lex> PMID:31439668
- Lcat: Lcat<tm1Nsa>/Lcat<tm1Nsa> PMID:9054454; Lcat<tm1Nsa>/Lcat<+> PMID:9054454; Lcat<tm1Nsa>/Lcat<tm1Nsa> PMID:11278414; 2 more
- Ide: Ide<tm1a(EUCOMM)Wtsi>/Ide<tm1a(EUCOMM)Wtsi>
- Zfp84: Zfp84<tm1b(KOMP)Wtsi>/Zfp84<tm1b(KOMP)Wtsi>
- Ppp5c: Ppp5c<tm1a(EUCOMM)Wtsi>/Ppp5c<tm1a(EUCOMM)Wtsi>
- Sptbn1: Sptbn1<tm1a(EUCOMM)Wtsi>/Sptbn1<+>
- Atg4b: Atg4b<tm1b(EUCOMM)Hmgu>/Atg4b<tm1b(EUCOMM)Hmgu>
- Cyp8b1: Cyp8b1<tm1Rus>/Cyp8b1<tm1Rus> PMID:15994119
- Foxo1 (forkhead box O1): Foxo1<tm2.1Dac>/Foxo1<tm2.1Dac> PMID:22055502
- P2ry13: P2ry13<tm1Dgen>/P2ry13<tm1Dgen> PMID:20817122
- Elmod1: Elmod1<tm1a(EUCOMM)Hmgu>/Elmod1<tm1a(EUCOMM)Hmgu>
- Nr0b2: Nr0b2<tm1Ddm>/Nr0b2<tm1Ddm> PMID:12062085; Nr0b2<tm1.1Mjev>/Nr0b2<tm1.1Mjev> PMID:18820241
- Rgsc333: Rgsc333/Rgsc333<+>
- Mogat2: Mogat2<tm1Far>/Mogat2<tm1Far> PMID:19287392
- Rgsc273: Rgsc273/Rgsc273<+>
- Saa3: Saa3<tm1(KOMP)Vlcg>/Saa3<tm1(KOMP)Vlcg> PMID:25251243
- Zfand6: Zfand6<em1(IMPC)Mbp>/Zfand6<em1(IMPC)Mbp>
- Abcg5: Abcg5<tm1Plo>/Abcg5<tm1Plo> PMID:14699507
- Ppp2r5c: Ppp2r5c<em1(IMPC)Mbp>/Ppp2r5c<em1(IMPC)Mbp>
- Dym: Dym<em1(IMPC)Tcp>/Dym<em1(IMPC)Tcp>
- Micos13: Micos13<tm1.1(KOMP)Vlcg>/Micos13<+>
- Fa2h: Fa2h<em1(IMPC)Mbp>/Fa2h<em1(IMPC)Mbp>
- Sik3: Sik3<tm1Htake>/Sik3<tm1Htake> PMID:22662228; Sik3<tm1a(EUCOMM)Hmgu>/Sik3<tm1a(EUCOMM)Hmgu>
- Cblif: Cblif<tm1a(KOMP)Wtsi>/Cblif<tm1a(KOMP)Wtsi> PMID:27329747
- Gpld1 (glycosylphosphatidylinositol specific phospholipase D1): Gpld1<tm1.1(KOMP)Vlcg>/Gpld1<tm1.1(KOMP)Vlcg>
- C2cd4b: C2cd4b<em1(IMPC)Wtsi>/C2cd4b<em1(IMPC)Wtsi>
- Stard10: Stard10<tm1Saaa>/Stard10<tm1Saaa> PMID:23200860
- Tox: Tox<tm1b(KOMP)Wtsi>/Tox<tm1b(KOMP)Wtsi>
- Ltbp1: Ltbp1<tm1a(EUCOMM)Wtsi>/Ltbp1<tm1a(EUCOMM)Wtsi>
- Crhr2: Crhr2<tm1Klee>/Crhr2<tm1Klee> PMID:12746321
- Tmprss15: Tmprss15<tm1a(KOMP)Wtsi>/Tmprss15<tm1a(KOMP)Wtsi>
- Fam117b: Fam117b<tm1a(EUCOMM)Wtsi>/Fam117b<tm1a(EUCOMM)Wtsi>
- Gt(ROSA)26Sor: Gt(ROSA)26Sor<tm1(Gphb5)Lmac>/Gt(ROSA)26Sor<+> PMID:15699348
- Vil1: Vil1<em1(IMPC)Wtsi>/Vil1<em1(IMPC)Wtsi>
- Aebp1: Aebp1<tm1Hsro>/Aebp1<tm1Hsro> PMID:17299101
- Ctsa: Ctsa<tm2b(EUCOMM)Hmgu>/Ctsa<tm2b(EUCOMM)Hmgu>
- Ltap1: 4933434E20Rik<tm1a(EUCOMM)Wtsi>/4933434E20Rik<+>
- Adgrf5: Adgrf5<tm1b(KOMP)Wtsi>/Adgrf5<tm1b(KOMP)Wtsi>
- Lncenc1: Lncenc1<em1Smoc>/Lncenc1<em1Smoc> PMID:33059001
- Lima1: Lima1<tm1.1Blsg>/Lima1<+> PMID:29880681
- Pde10a (phosphodiesterase 10A): Pde10a<tm1Smsh>/Pde10a<tm1Smsh> PMID:24101672
- Mia2: Mia2<cpto>/Mia2<cpto> PMID:21807889
- Trim8: Trim8<em1(IMPC)Wtsi>/Trim8<em1(IMPC)Wtsi>
- Cygb: Cygb<tm1b(EUCOMM)Wtsi>/Cygb<tm1b(EUCOMM)Wtsi>
- Mir122: Mir122<tm1.1Kgh>/Mir122<tm1.1Kgh> PMID:22820288; Mir122<tm1.1Apts>/Mir122<tm1.1Apts> PMID:22820290
- Hr: Hr<em1(IMPC)H>/Hr<em1(IMPC)H>
- Actb: Actb<tm3.1(Sirt1)Npa>/Actb<+> PMID:17877786
- Far2: Far2<tm2b(KOMP)Wtsi>/Far2<tm2b(KOMP)Wtsi>
- Tnip1: Tnip1<tm1b(EUCOMM)Hmgu>/Tnip1<tm1b(EUCOMM)Hmgu>
- Tmem41b: Tmem41b<em1Cya>/Tmem41b<+> PMID:34871328
- Txndc5: Txndc5<tm1.1(KOMP)Vlcg>/Txndc5<+>
- Camsap3: Camsap3<tm1a(EUCOMM)Wtsi>/Camsap3<tm1a(EUCOMM)Wtsi>; Camsap3<tm1a(EUCOMM)Wtsi>/Camsap3<+>
- Copg1: Copg1<tm1a(EUCOMM)Wtsi>/Copg1<+>
- Dnmt3a: Dnmt3a<tm1b(KOMP)Wtsi>/Dnmt3a<+>
- Pcdh15: Pcdh15<av-3J>/Pcdh15<av-3J> PMID:19816713
- Nab2: Nab2<tm1b(EUCOMM)Hmgu>/Nab2<tm1b(EUCOMM)Hmgu>
- Kpna1 (karyopherin subunit alpha 1): Kpna1<tm1.2Yyo>/Kpna1<tm1.2Yyo> PMID:21371262
- Pon2: Pon2<Gt(XE661)Byg>/Pon2<Gt(XE661)Byg> PMID:16891303
- Miga2: Miga2<tm1a(KOMP)Wtsi>/Miga2<tm1a(KOMP)Wtsi>
- G6pc3: G6pc3<tm1Rmob>/G6pc3<tm1Rmob> PMID:17023421
- Pik3cb: Pik3cb<tm1.1Ehi>/Pik3cb<tm1.1Ehi> PMID:18780892
- Fhl1: Fhl1<tm1a(EUCOMM)Wtsi>/Fhl1<tm1a(EUCOMM)Wtsi>
- Fads1: Fads1<tm1.1(KOMP)Vlcg>/Fads1<tm1.1(KOMP)Vlcg>
- Abhd8: Abhd8<tm1b(EUCOMM)Wtsi>/Abhd8<tm1b(EUCOMM)Wtsi>
- Rgsc545: Rgsc545/Rgsc545<+>
- Pah: Pah<em1Skym>/Pah<em1Skym> PMID:33790381
- Pcsk5: Pcsk5<tm1b(KOMP)Mbp>/Pcsk5<+>
- Soat2: Soat2<tm1Far>/Soat2<tm1Far> PMID:11100118
- Mttp: Mttp<tm1Sgy>/Mttp<+> PMID:9671739
- Trmt1: Trmt1<tm1b(EUCOMM)Hmgu>/Trmt1<+>
- Tm6sf2: Tm6sf2<tm1a(KOMP)Wtsi>/Tm6sf2<tm1a(KOMP)Wtsi> PMID:27013658; Tm6sf2<em1Yech>/Tm6sf2<em1Yech> PMID:26774178; Tm6sf2<tm1b(KOMP)Wtsi>/Tm6sf2<tm1b(KOMP)Wtsi>
- Rgsc453: Rgsc453/Rgsc453<+>
- Fmo5: Fmo5<tm1Eshe>/Fmo5<tm1Eshe> PMID:26049045
- Arv1: Arv1<tm1.2Radr>/Arv1<tm1.2Radr> PMID:26479315; Arv1<tm1.2Geno>/Arv1<tm1.2Geno> PMID:29491146
- Tagap1: Tagap1<em1(IMPC)Tcp>/Tagap1<em1(IMPC)Tcp>
- Reep1: Reep1<Gt(OST398247)Tigm>/Reep1<Gt(OST398247)Tigm> PMID:27638887
- Pycr2: Pycr2<m1J>/Pycr2<m1J> PMID:33734376
- Esco1: Esco1<tm1(KOMP)Wtsi>/Esco1<tm1(KOMP)Wtsi>
- Chd7 (chromodomain helicase DNA binding protein 7): Chd7<Whi>/Chd7<+> PMID:36232804
- Ilrun (inflammation and lipid regulator with UBA-like and NBR1-like domains): Ilrun<tm1a(KOMP)Wtsi>/Ilrun<tm1a(KOMP)Wtsi> PMID:32912065
- Rgsc663: Rgsc663/Rgsc663<+>
- Mbtps1: Mbtps1<wrt>/Mbtps1<wrt>
- Ttbk1: Ttbk1<em1(IMPC)J>/Ttbk1<em1(IMPC)J>
- Sidt2: Sidt2<em1(IMPC)Wtsi>/Sidt2<em1(IMPC)Wtsi>
- Ndst3: Ndst3<tm1.1Grob>/Ndst3<tm1.1Grob> PMID:18385133
- Slurp1: Slurp1<tm1Lex>/Slurp1<tm1Lex> PMID:24499735
- Mark2: Mark2<tm1Hpw>/Mark2<tm1Hpw> PMID:17372192
- Por: Por<tm2Ding>/Por<tm2Ding> PMID:15328377; Por<tm3Ding>/Por<tm3Ding> PMID:20375200
- Fam234b: Fam234b<tm1a(EUCOMM)Wtsi>/Fam234b<tm1a(EUCOMM)Wtsi>
- Npc1l1: Npc1l1<tm1Yaio>/Npc1l1<tm1Yaio> PMID:15671032; Npc1l1<tm1a(EUCOMM)Hmgu>/Npc1l1<tm1a(EUCOMM)Hmgu> PMID:24336247
- Angptl4: Angptl4<tm1Akos>/Angptl4<tm1Akos> PMID:16081640
- Sertad2: Sertad2<Gt(OST98734)Lex>/Sertad2<+> PMID:23291629; Sertad2<Gt(OST98734)Lex>/Sertad2<Gt(OST98734)Lex> PMID:23291629
- Celf4: Celf4<tm1a(EUCOMM)Wtsi>/Celf4<+>
- Hlb252: Hlb252/?
- Slc27a5: Slc27a5<tm1Asta>/Slc27a5<tm1Asta> PMID:16618416
- Sgo1: Sgo1<tm1a(EUCOMM)Wtsi>/Sgo1<+>
- Lyn: Lyn<tm1b(EUCOMM)Hmgu>/Lyn<tm1b(EUCOMM)Hmgu>
- Fabp2: Fabp2<tm1Mto>/Fabp2<tm1Mto> PMID:11023988
- Pla2g12b: Pla2g12b<hlb218>/Pla2g12b<hlb218> PMID:22912808
- Ppargc1a: Ppargc1a<tm1Aztc>/Ppargc1a<+>
- Setbp1: Setbp1<tm1b(EUCOMM)Wtsi>/Setbp1<+>
- Mstn: Mstn<lean>/Mstn<lean> PMID:19208906
- Baat: Baat<em1(IMPC)Mbp>/Baat<em1(IMPC)Mbp>
- Il10: Il10<tm1Cgn>/Il10<tm1Cgn> PMID:16709607
- Tars3: Tars3<em1(IMPC)J>/Tars3<em1(IMPC)J>; Tars3<em1Smoc>/Tars3<em1Smoc> PMID:37059185
- Larp1 (La ribonucleoprotein 1, translational regulator): Larp1<em1(IMPC)Mbp>/Larp1<+>
- Smc5 (structural maintenance of chromosomes 5): Smc5<tm1b(KOMP)Wtsi>/Smc5<+>
- Cxcl14: Cxcl14<tm1Tha>/Cxcl14<tm1Tha> PMID:17724031
- Fam161a (family with sequence similarity 161, member A): Fam161a<tm1b(KOMP)Wtsi>/Fam161a<tm1b(KOMP)Wtsi>
- Ccdc92 (coiled-coil domain containing 92): Ccdc92<tm1b(KOMP)Mbp>/Ccdc92<tm1b(KOMP)Mbp>; Ccdc92<tm1a(KOMP)Mbp>/Ccdc92<tm1a(KOMP)Mbp> PMID:36594018
- Mysm1: Mysm1<tm1a(KOMP)Wtsi>/Mysm1<tm1a(KOMP)Wtsi>
- Pcsk9: Pcsk9<tm1Jdh>/Pcsk9<tm1Jdh> PMID:15805190; Pcsk9<tm1.2Prat>/Pcsk9<tm1.2Prat> PMID:18666258; Pcsk9<tm2b(EUCOMM)Hmgu>/Pcsk9<tm2b(EUCOMM)Hmgu>
- Rnf10: Rnf10<tm1b(KOMP)Wtsi>/Rnf10<tm1b(KOMP)Wtsi>; Rnf10<tm1a(KOMP)Wtsi>/Rnf10<tm1a(KOMP)Wtsi>
- Eif4e3 (eukaryotic translation initiation factor 4E member 3): Eif4e3<tm1a(KOMP)Wtsi>/Eif4e3<tm1a(KOMP)Wtsi>
- Hpn: Hpn<Hlb320>/Hpn<Hlb320> PMID:22912808; Hpn<Hlb320>/Hpn<+> PMID:22912808
- Lnpep: Lnpep<tm1Ske>/Lnpep<tm1Ske> PMID:25534853
- Pemt: Pemt<tm1J>/Pemt<tm1J> PMID:12668679
- Elk4: Elk4<tm1a(EUCOMM)Wtsi>/Elk4<tm1a(EUCOMM)Wtsi>
- Ddx51: Ddx51<tm1a(KOMP)Wtsi>/Ddx51<+>
- Abcb4: Abcb4<tm1Bor>/Abcb4<tm1Bor> PMID:11368757
- Hif1an: Hif1an<tm1.2Rsjo>/Hif1an<tm1.2Rsjo> PMID:20399150

Further genes annotated to more specific terms (89):
Abcc6, Abhd14a, Acads, Agtr2, Ahrr, Apoc2, Arhgap22, Atp8b1, Becn1, Bmal1, Brd7, Cdk12, Cenph, Clcn1, Clps, Col18a1, Csmd3, Csnk2a2, Cyb561, Dusp16, Dusp26, Foxa1, Fto, Galnt2, Gpihbp1,
Gpr82, Gulo, Hlb206, Hlb216, hlb241, Hlb295, Hsd11b1, Irs1, Kcne3, Krt7, Ldha, Lipa, Llgl2, Lmod3, Lpin1, Lpl, Lrig3, Malrd1, Marchf9, Mgat4b, Morc2a, mpc96H, Mta1, Mtor, Ncf1,
Nipa1, Nsf, Ostm1, Palm, Pepd, Pigh, Pltp, Plvap, Pnpla2, Pon3, Ptcd3, Rab3gap2, Rab5a, Rad1, Rbpj, Rgsc733, Rnf180, Rpia, Rundc1, Sag, Samd1, Slc25a21, Smc6, Sox17, St18,
Susd6, Tbc1d10a, Tbl1xr1, Tlr2, Tmem42, Tnfsf4, Tti1, Tuft1, Tyk2, Uts2, Wdr47, Wdtc1, Zfp182, Zfp787

Phenotype: decreased circulating cholesterol level
less than the normal amount in the blood of the principal sterol of vertebrates and the precursor of many steroids, including bile acids and steroid hormones; it is a component of the plasma membrane lipid bilayer and of plasma lipoproteins and can be found in all animal tissues
Identifier: MP:0005179
Synonyms: decreased total circulating cholesterol level; hypocholesterolaemia; hypocholesterolemia; low total circulating cholesterol level; reduced circulating cholesterol level
Parent terms: is a abnormal circulating cholesterol level; is a decreased cholesterol level
Child terms with annotated genes: decreased circulating LDL cholesterol level (85); decreased circulating HDL cholesterol level (243); decreased circulating VLDL cholesterol level (24)
